Organism: Mus musculus
Source: Mouse Genome Informatics, Mammalian Phenotype annotations of single-gene genotypes

Genes whose perturbation gives this phenotype (6):
- Clcnkb (chloride channel, voltage-sensitive Kb): Clcnkb<tm1.1Doel>/Clcnkb<tm1.1Doel> PMID:27335120
- Cldn2 (claudin 2): Cldn2<tm1Lex>/Y PMID:27214555
- Sgk1 (serum/glucocorticoid regulated kinase 1): Sgk1<tm1Kuhl>/Sgk1<tm1Kuhl> PMID:12417564
- Cyp4a10 (cytochrome P450, family 4, subfamily a, polypeptide 10): Cyp4a10<tm1Jhc>/Cyp4a10<tm1Jhc> PMID:16691295
- Slc12a3 (solute carrier family 12, member 3): Slc12a3<tm1Ges>/Slc12a3<tm1Ges> PMID:20389022
- Nr3c2 (nuclear receptor subfamily 3, group C, member 2): Nr3c2<tm1Gsc>/Nr3c2<tm1Gsc> PMID:9689096; Nr3c2<tm1Gsc>/Nr3c2<+> PMID:9689096

Further genes annotated to more specific terms (1):
Nppa

Phenotype: abnormal renal sodium ion transport
any anomaly in the directed movement of sodium ions (Na+) by the kidney
Identifier: MP:0011442
Parent terms: is a abnormal renal transport
Child terms with annotated genes: abnormal renal sodium reabsorption (4)
